Disease: Duchenne muscular dystrophy
Species: Xenopus tropicalis
Database: Alliance of Genome Resources disease annotations
Description: A muscular dystrophy that has material basis in X-linked mutations in the DMD gene found on the X chromosome. It is characterized by rapidly progressing muscle weakness and muscle atrophy initially involving the lower extremities and eventually affecting the whole body. It affects males whereas females can be carriers. The symptoms start before the age of six and may appear at infancy.
Identifier: DOID:11723
Synonyms: childhood pseudohypertrophic muscular dystrophy; DMD; Duchenne and Becker muscular dystrophy; Duchenne-Becker muscular dystrophy; Duchenne type progressive muscular dystrophy; DYSTROPHINOPATHIES
Parent terms: is a X-linked recessive disease; is a muscular dystrophy
Evidence codes: IEA electronic annotation

Associated genes (49):
- dag1 (dystroglycan 1): marker via orthology, IEA based on DAG1 (Hsa)
- capn13 (calpain 13): implicated via orthology, IEA based on clp-1 (Cel)
- sntg1 (syntrophin gamma 1): implicated via orthology, IEA based on stn-2 (Cel)
- stub1 (STIP1 homology and U-box containing protein 1, E3 ubiquitin protein ligase): implicated via orthology, IEA based on chn-1 (Cel)
- eml4 (echinoderm microtubule associated protein like 4): implicated via orthology, IEA based on elp-1 (Cel)
- capn3 (calpain 3): implicated via orthology, IEA based on clp-1 (Cel)
- eml2 (EMAP like 2): implicated via orthology, IEA based on elp-1 (Cel)
- capn8.6 (calpain 8 gene 6): implicated via orthology, IEA based on clp-1 (Cel)
- sntg2 (syntrophin, gamma 2): implicated via orthology, IEA based on stn-2 (Cel)
- LOC100488020 (carboxyl-terminal PDZ ligand of neuronal nitric oxide synthase protein): implicated via orthology, IEA based on dyc-1 (Cel)
- sntb2 (syntrophin, beta 2 (dystrophin-associated protein A1, 59kDa, basic component 2)): implicated via orthology, IEA based on stn-1 (Cel)
- capn10l (calpain 10-like): implicated via orthology, IEA based on clp-1 (Cel)
- dtnb (dystrobrevin beta): implicated via orthology, IEA based on dyb-1 (Cel)
- capn9 (calpain 9): implicated via orthology, IEA based on clp-1 (Cel)
- eml1 (EMAP like 1): implicated via orthology, IEA based on elp-1 (Cel)
- timp2 (TIMP metallopeptidase inhibitor 2): marker via orthology, IEA based on TIMP2 (Hsa)
- capn14 (calpain 14): implicated via orthology, IEA based on clp-1 (Cel)
- nos1ap (nitric oxide synthase 1 adaptor protein): implicated via orthology, IEA based on dyc-1 (Cel)
- capn8.3 (calpain 8 gene 3): implicated via orthology, IEA based on clp-1 (Cel)
- snta1 (syntrophin, alpha 1): implicated via orthology, IEA based on stn-1 (Cel)
- LOC108647647 (calpain-8-like): implicated via orthology, IEA based on clp-1 (Cel)
- capn1 (calpain 1, (mu/I) large subunit): implicated via orthology, IEA based on clp-1 (Cel)
- dtna (dystrobrevin alpha): implicated via orthology, IEA based on dyb-1 (Cel)
- ctss (cathepsin S): implicated via orthology, IEA based on Ctss (Mmu)
- utrn (utrophin): implicated via orthology, IEA based on Dys (Dme), dys-1 (Cel)
- myod1 (myogenic differentiation 1): implicated via orthology, IEA based on hlh-1 (Cel)
- sntb1 (syntrophin, beta 1 (dystrophin-associated protein A1, 59kDa, basic component 1)): implicated via orthology, IEA based on stn-1 (Cel)
- capn8 (calpain 8 gene 1): implicated via orthology, IEA based on clp-1 (Cel)
- LOC101730581 (calpain-8): implicated via orthology, IEA based on clp-1 (Cel)
- myf5 (myogenic factor 5): implicated via orthology, IEA based on hlh-1 (Cel)
- myf6 (myogenic factor 6): implicated via orthology, IEA based on hlh-1 (Cel)
- itga7 (integrin subunit alpha 7): implicated via orthology, IEA based on ITGA7 (Hsa)
- capn8.5 (calpain 8 gene 5): implicated via orthology, IEA based on clp-1 (Cel)
- drp2 (dystrophin related protein 2): implicated via orthology, IEA based on dys-1 (Cel)
- nos1 (nitric oxide synthase 1): marker via orthology, IEA based on NOS1 (Hsa)
- cacna1f (calcium channel, voltage-dependent, L type, alpha 1F subunit): implicated via orthology, IEA based on egl-19 (Cel)
- slc6a5 (solute carrier family 6 member 5): implicated via orthology, IEA based on snf-6 (Cel)
- myog (myogenin): implicated via orthology, IEA based on hlh-1 (Cel)
- cacna1s (calcium channel, voltage-dependent, L type, alpha 1S subunit): implicated via orthology, IEA based on egl-19 (Cel)
- capn2 (calpain 2): implicated via orthology, IEA based on clp-1 (Cel)
- kcnma1 (potassium calcium-activated channel subfamily M alpha 1): implicated via orthology, IEA based on slo-1 (Cel)
- LOC100495980 (calpain-2 catalytic subunit): implicated via orthology, IEA based on clp-1 (Cel)
- pla2g6 (phospholipase A2 group VI): marker via orthology, IEA based on PLA2G6 (Hsa)
- ctnnal1 (catenin alpha-like 1): implicated via orthology, IEA based on ctn-1 (Cel)
- slc6a14 (solute carrier family 6 member 14, gene 1): implicated via orthology, IEA based on snf-6 (Cel)
- capn11 (calpain 11, (mu/I) large subunit a): implicated via orthology, IEA based on clp-1 (Cel)
- cacna1c (calcium channel, voltage-dependent, L type, alpha 1C subunit): implicated via orthology, IEA based on egl-19 (Cel)
- eml3 (echinoderm microtubule associated protein like 3): implicated via orthology, IEA based on elp-1 (Cel)
- eml5 (echinoderm microtubule associated protein like 5): implicated via orthology, IEA based on elp-1 (Cel)
